CDY2A (Homo sapiens): relations recorded in curated interaction databases

CDY2A interacts with ATF7IP (BioGRID) [PMID 33961781]; CALM1 (BioGRID) [PMID 16512683]; CALM2 (BioGRID) [PMID 16512683]; CALM3 (BioGRID) [PMID 16512683]; CDYL (BioGRID) [PMID 33961781]; CHCHD2 (IntAct/BioGRID) [PMID 24981860]; CLTCL1 (BioGRID) [PMID 33961781]; CUL4A (BioGRID) [PMID 21145461]; EHMT1 (BioGRID) [PMID 33961781]; EHMT2 (BioGRID) [PMID 33961781]; H2AC4 (IntAct/BioGRID) [PMID 24981860]; H2AC8 (IntAct/BioGRID) [PMID 24981860]; H4C1 (IntAct/BioGRID) [PMID 24981860]; H4C11 (IntAct/BioGRID) [PMID 24981860]; H4C12 (IntAct/BioGRID) [PMID 24981860]; H4C13 (IntAct/BioGRID) [PMID 24981860]; H4C14 (IntAct/BioGRID) [PMID 24981860]; H4C15 (IntAct/BioGRID) [PMID 24981860]; H4C16 (IntAct/BioGRID) [PMID 24981860]; H4C2 (IntAct/BioGRID) [PMID 24981860]; H4C3 (IntAct/BioGRID) [PMID 24981860]; H4C4 (IntAct/BioGRID) [PMID 24981860]; H4C5 (IntAct/BioGRID) [PMID 24981860]; H4C6 (IntAct/BioGRID) [PMID 24981860]; H4C8 (IntAct/BioGRID) [PMID 24981860].
CDY2A interacts with H4C9 (IntAct/BioGRID) [PMID 24981860]; MAPT (BioGRID) [PMID 29382714]; MECOM (BioGRID) [PMID 23858473]; MIER1 (BioGRID) [PMID 33961781]; MLLT11 (IntAct/BioGRID) [PMID 24981860]; MYCBP (IntAct/BioGRID) [PMID 24981860]; PRSS1 (IntAct/BioGRID) [PMID 24981860]; SETDB1 (BioGRID) [PMID 33961781]; SMPD2 (IntAct/BioGRID) [PMID 24981860]; SPIN1 (IntAct/BioGRID) [PMID 24981860]; SPIN2A (BioGRID) [PMID 33961781]; SPIN3 (BioGRID) [PMID 33961781]; WIZ (BioGRID) [PMID 33961781]; ZNF644 (BioGRID) [PMID 33961781].